ALKBH3
Homo sapiens, miEAA, TransmiR Transcription factors precursor

microRNAs (2):
hsa-mir-6806, hsa-mir-6878
